# NUGC3 STOMACH TenPx25

Organism: Homo sapiens
Source: Enrichr library CCLE Proteomics 2020
Set type: proteins with high abundance in a cell line or tissue by mass spectrometry
Resource: https://portals.broadinstitute.org/ccle

Genes (787):
AAAS ABCB10 ABHD12 ABHD13 ABTB1 ACKR2 ACOT8 ACP6 ACTA2 ACTN1 ADAM10 ADAM15 ADAM8 ADAM9 ADAMTS12 ADAP1 ADCY9 ADGRG6 ADIPOR1 AFAP1 AGMO AHCTF1 AHNAK AJUBA ALAS1
ALDH1A3 ALDOB ALPG ALPP AMOTL2 ANKLE2 ANKRD36 ANKRD36C ANLN ANO1 ANXA2 ANXA3 ANXA8 AP1M2 APBA3 APBB2 APLF APLP2 APMAP APOA1 APOA4 APOBEC3G ARFIP2 ARHGAP19 ARHGEF4
ARRDC1 ARV1 ASPHD1 ATAD1 ATL3 ATP1A2 ATP2C2 ATP8B1 ATRIP AUP1 AXL BAD BCAR3 BCAS4 BCL2L1 BCL9L BCLAF3 BHLHE22 BLZF1 BMAL1 BRI3BP BRWD1 BSPRY BTBD10 BTBD9
BUD23 C1orf116 C1QTNF6 C3 C5 C5orf15 C6orf132 C6orf136 C9 CACNA1C CALB2 CARD10 CAVIN3 CC2D2A CCDC120 CCDC69 CCHCR1 CCN1 CCNA1 CCNC CCNE2 CD19 CD274 CD46 CD55
CD59 CD72 CD83 CD9 CDA CDC42EP2 CDCP1 CDH3 CDK10 CDKN2B CDO1 CDON CDYL2 CELF3 CENPW CEP164 CEP57L1 CERK CFLAR CHST3 CLDN12 CLDN4 CLDN6 CLDND1 CLOCK
CMTM6 CMTR2 CNKSR1 CNKSR3 CNOT6L CNTNAP3B COL25A1 COL8A1 COP1 COQ10A COQ10B CRISPLD2 CRYBG1 CRYBG2 CSF1 CSF2RA CSGALNACT2 CSNK1A1 CSNK1G3 CT47A1 CTAG2 CTDSPL CTNNBL1 CTNND2 CUL4B
CWC22 CXADR CXCL5 CYP24A1 CYP2S1 DAPP1 DCAF1 DCAF12 DCBLD1 DCLRE1A DDIT4 DDR1 DEDD DHCR7 DHRS2 DHX16 DHX32 DIS3L2 DISP2 DLC1 DLG2 DLG3 DLG5 DLL1 DNAJC15
DOCK5 DOCK6 DOCK9 DSE E2F7 EAF2 ECHDC2 EGFR EGR1 ELFN1 ELFN2 ELL2 ELOVL6 EMD ENPP4 EPCAM EPHA1 EPHA2 EPHB2 EPHB3 EPPK1 ERCC6 ESRP1 ETNK2 EVA1B
EVI5 EVPL EXPH5 EZR F3 FAAP100 FAM110A FAM110C FAM111A FAM169A FAM20B FAM3A FAM50B FANCL FARP2 FASTKD5 FAT3 FBLIM1 FBXL2 FBXL3 FBXO28 FERMT1 FGD6 FHIP1A FILIP1
FIRRM FLNB FLVCR1 FOSL1 FOXC2 FREM1 FRMD6 FUT8 FZD2 FZD4 FZD7 GALNT3 GALNT6 GAS6 GATA1 GATA6 GBP5 GINM1 GIPC2 GJB3 GK5 GLB1L2 GLE1 GNAS GNB5
GNG12 GPKOW GPR107 GPR161 GPR39 GPRC5A GPSM2 GRB7 GRHL1 GRHL2 GUCD1 H1-0 H3C15 HBEGF HBQ1 HECW1 HERPUD2 HIVEP1 HLA-E HMGA1 HNF1B HOXA11 HOXA13 HOXC10 HOXC12
HOXD11 HP HRH1 HSD17B7 HTATSF1 HTRA2 HYAL2 IARS2 IFNGR1 IGFBP3 IGFBP6 IL13RA1 IL17RD IL1A IL1B IL27RA IL4R IMMP2L INAVA INF2 INHBA INTS2 INTS5 INTS8 IRAK2
IRF1 IRF6 ITCH ITGA2 ITGA6 ITGB4 ITGB5 JAG1 JRK JRKL JUNB KBTBD6 KBTBD7 KCNN3 KCP KCTD18 KCTD3 KDM5D KIAA0040 KIAA1671 KIF14 KIF18A KIF21B KISS1 KLC3
KLHL12 KLHL29 KLHL42 KLHL8 KLRG2 KMT2A KPNA5 LAMB3 LAMC2 LAMP5 LCA5 LCN2 LDLR LDLRAD3 LEMD2 LGALS8 LIN9 LIPT1 LMBR1 LNX2 LONRF2 LRATD1 LRFN3 LRFN4 LRP10
LRP11 LRP2 LRRC1 LRRC42 LRRC8A LRRC8B LSR LTBR LY6K MAGEA2 MAGEA8 MAGEB2 MAGI2 MAMDC2 MAMLD1 MAN1C1 MANEA MAOA MAP3K21 MARCHF7 MASP1 MATN3 MB21D2 MBNL2 MBOAT1
MBOAT2 MCM9 MCUR1 MED12 MED13 MEIOC MET MFSD6 MFSD8 MICAL2 MICB MIEF2 MIGA1 MIMS2 MISP MLPH MOB4 MOGS MORF4L1 MORF4L2 MOSPD2 MPP7 MPRIP MPZL2 MRE11
MREG MT1E MTARC2 MYH11 MYH8 MYO1C MYOF NAA40 NABP1 NAGS NAIF1 NAPEPLD NBL1 NBR1 NCAPD3 NCLN NDC1 NEDD4L NEDD9 NETO2 NFE2 NFKB2 NINL NOMO2 NOTCH2NLA
NPDC1 NRIP1 NSMF NT5E NTN1 NUP107 NUP133 NUP155 NUP160 NUP188 NUP35 NXF2 OCLN ODF2 ODF2L ODR4 ORAI1 OSBPL3 OVOL2 PACSIN3 PADI1 PANX1 PAPOLG PAPPA PARD3B
PATJ PCDH1 PCDHA13 PCED1B PCGF5 PCID2 PCLO PCNX3 PDE6C PDGFRL PDK3 PDLIM2 PDS5A PEX11A PEX3 PFKFB2 PGBD3 PGS1 PHF1 PHIP PHLDA1 PHLPP2 PIGA PIGU PIK3CG
PIM1 PIP5K1A PITPNM3 PJA1 PKN3 PKP2 PKP3 PKP4 PLAT PLAU PLAUR PLCB3 PLEC PLEK2 PLEKHA8 PLEKHN1 PLK4 PLPP6 PLPPR3 PLRG1 PLSCR3 PMEPA1 PNPLA6 POC1A POC1B
POC1B-GALNT4 POC5 POM121 PPL PPP1CC PPP1R13L PPP1R26 PRDM1 PRICKLE3 PRKCH PRNP PRPF6 PRRG1 PTGES2 PTPN1 PTPRE PTPRF PTPRK PTPRU PTX3 PURG PVR PXMP4 PYCARD PYGO2
QSOX2 RAB11FIP1 RAB11FIP4 RAB17 RAB25 RAB35 RAD50 RAD51D RALA RALB RANBP6 RAP2C RARG RASAL2 RASIP1 RASSF1 RBMS2 RBMX2 RDH14 REPS2 RFLNA RFNG RGS19 RHAG RHOF
RIN2 RLBP1 RNASE1 RNF111 RNLS ROR1 RP2 RPS6KA4 RRAS RRAS2 RTKN RUFY2 S100A10 S100A14 S100A16 S100A2 SAA2 SACK1A SACK1B SACK1F SACK1H SAV1 SBNO2 SCNN1B SDC1
SDC4 SEC63 SEH1L SERPINB2 SERPINB5 SERPINC1 SET SEZ6L SFMBT1 SGMS1 SGMS2 SH2D3C SH3GL2 SHANK1 SHPRH SIGIRR SIPA1L1 SIPA1L3 SIVA1 SIX4 SLC17A5 SLC19A2 SLC1A6 SLC25A22 SLC25A35
SLC25A42 SLC27A4 SLC2A2 SLC38A5 SLC39A13 SLC44A2 SLC46A1 SLC66A3 SLC67A2 SLC6A6 SLC75A1 SLC9A6 SLC9A7 SLCO4A1 SLF1 SLMAP SLPI SMAD3 SMC1B SMIM13 SMPD2 SMPD4 SMURF1 SMURF2 SNRNP35
SNX10 SNX14 SORL1 SOX9 SPANXB1 SPIN4 SPINT1 SPINT2 SPPL3 SPRTN SPTBN2 SPTLC2 SRGN SRPK1 ST14 STAP2 STBD1 STK3 STK35 SULF2 SUN1 SUPT3H SURF1 SWI5 SYTL3
SYTL4 TACSTD2 TAF1 TAF4B TAF5 TAF6 TAF6L TAP1 TAP2 TAPBP TCEANC2 TDRKH TEAD1 TEAD3 TEDC1 TEDC2 TERF1 TFAP2C TGFA TGIF2LX THBD TICAM2 TIGD1 TINAGL1 TJP1
TJP2 TLCD4 TMC7 TMED4 TMEM101 TMEM147 TMEM184B TMEM185B TMEM200A TMEM223 TMEM230 TMEM248 TMEM39A TMEM40 TMEM41B TMEM51 TMEM87B TNFAIP3 TNFRSF10A TNFRSF10B TNFRSF10D TNFRSF21 TNKS2 TNNT2 TNS4
TOP1MT TOR1AIP1 TOR1B TOR2A TRAM2 TRIM11 TRIM16 TRIM68 TRIM8 TRIML2 TRIO TRIP12 TRMT11 TRMT1L TRMT2B TSNARE1 TSPAN1 TSPAN15 TTC14 TTC31 TTC7A TUBD1 TVP23C UACA UBL3
UFSP2 ULBP2 UNC13D USP20 USP31 USP34 USP37 USP43 UTP14C UTY VANGL1 VGLL1 VPREB1 WDR20 WDR5B WDR6 WNT11 WRNIP1 WT1 WWC1 XAGE1A YAP1 ZBED5 ZBED6 ZBTB18
ZBTB38 ZBTB41 ZBTB46 ZDHHC13 ZDHHC14 ZDHHC2 ZDHHC20 ZDHHC21 ZDHHC9 ZFC3H1 ZFP90 ZFYVE21 ZGRF1 ZIC5 ZMYND11 ZNF100 ZNF114 ZNF185 ZNF260 ZNF286B ZNF451 ZNF480 ZNF525 ZNF562 ZNF566
ZNF669 ZNF670 ZNF697 ZNF701 ZNF709 ZNF710 ZNF724 ZNF84 ZNF841 ZSCAN20 ZSWIM9 ZXDB
